Gene set: Cardiomyopathy, Hypertrophic, Familial
Species: Homo sapiens
Database: Harmonizome dataset CTD Gene-Disease Associations
Link: http://ctdbase.org/detail.go?type=disease&acc=MESH:D024741
Set type: disease
Association: gene-disease associations by manual literature curation
Measurement: association by literature curation

Genes (7):
- MYL2 (myosin light chain 2)
- TPM1 (tropomyosin 1)
- MYBPC3 (myosin binding protein C3)
- TNNT2 (troponin T2, cardiac type)
- TNNI3 (troponin I3, cardiac type)
- MYH6 (myosin heavy chain 6)
- MYH7 (myosin heavy chain 7)
